Compound: CID 1540951
Species: Homo sapiens
Database: DGIdb

Targets (6):
- SMN1 (survival of motor neuron 1, telomeric): DTC
- SMN2 (survival of motor neuron 2, centromeric): DTC
- RAB9A (RAB9A, member RAS oncogene family): DTC
- TP53 (tumor protein p53): DTC
- NPC1 (NPC intracellular cholesterol transporter 1): DTC
- HSD17B10 (hydroxysteroid 17-beta dehydrogenase 10): DTC
